Organism: Escherichia coli K-12
Source: Gene Ontology annotations
Aspect: molecular function
Evidence codes: IBA biological aspect of ancestor; IDA direct assay; IEA electronic annotation

Genes annotated directly (7):
- rpsO: enables, IDA PMID:4556459
- rpsT: enables, IDA PMID:386275; IBA
- rpsF: enables, IDA PMID:6208366; IBA
- rpsK: enables, IDA PMID:2505863; IDA PMID:7585249
- era: enables, IDA PMID:10527840; IEA
- rpsQ: enables, IDA PMID:4598121
- rpsR: enables, IDA PMID:6208366; IBA

GO term: small ribosomal subunit rRNA binding
Binding to small ribosomal subunit RNA (SSU rRNA), a constituent of the small ribosomal subunit. In S. cerevisiae, this is the 18S rRNA.
Identifier: GO:0070181
Synonyms: 18S rRNA binding; SSU rRNA binding
Parent terms: is a rRNA binding
